Organism: Mus musculus
Source: miEAA, GO Annotations indirect mature

microRNAs (32):
- mmu-miR-10a-5p
- mmu-miR-10b-5p
- mmu-miR-144-3p
- mmu-miR-145a-5p
- mmu-miR-149-5p
- mmu-miR-15a-5p
- mmu-miR-181a-5p
- mmu-miR-223-3p
- mmu-miR-26a-5p
- mmu-miR-290a-5p
- mmu-miR-292a-5p
- mmu-miR-3082-5p
- mmu-miR-324-3p
- mmu-miR-339-5p
- mmu-miR-34b-5p
- mmu-miR-363-5p
- mmu-miR-383-5p
- mmu-miR-425-5p
- mmu-miR-466d-5p
- mmu-miR-466i-5p
- mmu-miR-466k
- mmu-miR-466l-5p
- mmu-miR-501-5p
- mmu-miR-5107-5p
- mmu-miR-5135
- mmu-miR-541-5p
- mmu-miR-590-3p
- mmu-miR-665-3p
- mmu-miR-677-5p
- mmu-miR-706
- mmu-miR-741-3p
- mmu-miR-9-5p

microRNA set: M band (GO:0031430)
